# endoplasmic reticulum lumen

Organism: Danio rerio
Source: Gene Ontology annotations
Aspect: cellular component
Evidence codes: IBA biological aspect of ancestor; IEA electronic annotation; ISS sequence or structural similarity

The volume enclosed by the membranes of the endoplasmic reticulum.

Genes annotated directly (4):
- tor1 (torsin family 1): is active in, IBA | located in, IEA
- colgalt1b (collagen beta(1-O)galactosyltransferase 1b): located in, ISS; IEA
- selenof (selenoprotein F): is active in, IBA | located in, ISS; IEA
- foxred2 (FAD dependent oxidoreductase domain containing 2): is active in, IBA | located in, ISS; IEA

Genes annotated directly: located in, IEA (21):
- uggt1 (UDP-glucose glycoprotein glucosyltransferase 1)
- hyou1 (hypoxia up-regulated 1)
- sumf1 (sulfatase modifying factor 1)
- pdia2 (protein disulfide isomerase family A, member 2)
- pdia3 (protein disulfide isomerase family A, member 3)
- p4ha3 (prolyl 4-hydroxylase, alpha polypeptide III)
- uggt2 (UDP-glucose glycoprotein glucosyltransferase 2)
- pdia8 (protein disulfide isomerase family A, member 8)
- poglut2 (protein O-glucosyltransferase 2)
- p4hb (prolyl 4-hydroxylase, beta polypeptide)
- tor1l2 (torsin family 1 like 2)
- gpx8 (glutathione peroxidase 8 (putative))
- p4ha1a (prolyl 4-hydroxylase, alpha polypeptide I a)
- p4ha2 (procollagen-proline, 2-oxoglutarate 4-dioxygenase (proline 4-hydroxylase), alpha polypeptide 2)
- zgc:152670 (zgc:152670)
- sil1 (SIL1 nucleotide exchange factor)
- txndc5 (thioredoxin domain containing 5)
- calr3b (calreticulin 3b)
- serpinh1b (serpin peptidase inhibitor, clade H (heat shock protein 47), member 1b)
- calr (calreticulin)
- p4ha1b (prolyl 4-hydroxylase, alpha polypeptide I b)

Genes annotated directly: is active in, IBA (4):
selenom cln6a tor3a ccdc134

Further genes annotated to more specific terms (6):
srla, calua, calub, casq1b, casq1a, srlb

Identifier: GO:0005788
Synonyms: cisternal lumen; endoplasmic reticulum cisterna; ER cisterna; ER lumen
Parent terms: is a intracellular organelle lumen; part of endoplasmic reticulum
Child terms with annotated genes: sarcoplasmic reticulum lumen (8)
